microRNA set: KIT
Species: Homo sapiens
Database: miEAA, miRTarBase mature

microRNAs (25):
hsa-miR-1262 hsa-miR-137-3p hsa-miR-146b-5p hsa-miR-181c-5p hsa-miR-186-5p hsa-miR-193b-3p hsa-miR-199b-5p hsa-miR-19a-3p hsa-miR-20a-5p hsa-miR-218-5p hsa-miR-221-3p hsa-miR-222-3p hsa-miR-335-5p hsa-miR-34a-5p hsa-miR-4305 hsa-miR-4490 hsa-miR-4504 hsa-miR-4524b-3p hsa-miR-4701-3p hsa-miR-4774-5p hsa-miR-517-5p hsa-miR-549a-3p hsa-miR-5684 hsa-miR-6736-5p hsa-miR-8063
